Organism: Danio rerio
Source: Gene Ontology annotations
Aspect: molecular function
Evidence codes: ISS sequence or structural similarity

Genes annotated directly (1):
- slc38a2 (solute carrier family 38 member 2): enables, ISS

Further genes annotated to more specific terms (9):
slc17a6b slc17a8 slc1a6 slc17a6a slc7a11 slc25a22a slc17a7b slc25a22b slc1a2b

GO term: acidic amino acid transmembrane transporter activity
Enables the transfer of acidic amino acids from one side of a membrane to the other. Acidic amino acids have side chains with a negative charge at pH 7.3.
Identifier: GO:0015172
Parent terms: is a amino acid transmembrane transporter activity
Child terms with annotated genes: L-glutamate transmembrane transporter activity (9); L-aspartate transmembrane transporter activity (2)
